Organism: Candida dubliniensis CD36
Source: Gene Ontology annotations
Aspect: molecular function
Evidence codes: IEA electronic annotation

Genes annotated directly (2):
- FPG1 (Fpg1p): enables, IEA
- CD36_21700 (trifunctional uridine nucleosidase/nicotinamide riboside hydrolase/nicotinic acid riboside hydrolase): enables, IEA

Further genes annotated to more specific terms (2):
- CD36_86500 (uncharacterized protein)
- NTG1 (bifunctional N-glycosylase/AP lyase)

GO term: hydrolase activity, hydrolyzing N-glycosyl compounds
Catalysis of the hydrolysis of any N-glycosyl bond.
Identifier: GO:0016799
Parent terms: is a hydrolase activity, acting on glycosyl bonds
Child terms with annotated genes: DNA N-glycosylase activity (3)
